Organism: Mus musculus
Source: Gene Ontology annotations
Aspect: molecular function
Evidence codes: IEA electronic annotation; ISO sequence orthology

Genes annotated directly (4):
- L3mbtl1 (L3MBTL1 histone methyl-lysine binding protein): enables, ISO
- Cbx3 (chromobox 3): enables, ISO
- Cbx5 (chromobox 5): enables, IEA; ISO
- Cbx1 (chromobox 1): enables, ISO

GO term: histone H1K26me1 reader activity
A histone reader that recognizes a histone H1 monomethylated at lysine 26.
Identifier: GO:0160267
Parent terms: is a histone H1 reader activity
